CKM complex
Drosophila melanogaster, Gene Ontology annotations

Cyclin-dependent kinase complex which reversibly associates with the Mediator complex. In Saccharomyces cerevisiae it consists of SSN2, SSN3, SSN8 and SRB8.

Identifier: GO:1990508
Synonyms: CDK8 kinase module; SRB8-SRB11 complex; SRB8/9/10/11 complex
Parent terms: is a nuclear cyclin-dependent protein kinase holoenzyme complex
Aspect: cellular component
Evidence codes: IBA biological aspect of ancestor; IDA direct assay; IEA electronic annotation; NAS non-traceable author statement

Genes annotated directly (5):
- Cdk8 (Cyclin-dependent kinase 8): part of, IDA PMID:17290221; NAS PMID:17290221; IBA
- CycC (Cyclin C): part of, IDA PMID:17290221; NAS PMID:17290221; IEA
- kto (kohtalo): part of, IDA PMID:17290221; NAS PMID:17290221
- Pk34A (Protein kinase at 34A): part of, IBA
- skd (skuld): part of, IDA PMID:17290221; NAS PMID:17290221
